GO term: Atg12 activating enzyme activity
Species: Caenorhabditis elegans
Database: Gene Ontology annotations
Description: Catalysis of the activation of the small ubiquitin-related modifier APG12, through the formation of an ATP-dependent high-energy thiolester bond.
Identifier: GO:0019778
Parent terms: is a ubiquitin-like modifier activating enzyme activity
Aspect: molecular function
Evidence codes: IBA biological aspect of ancestor

Genes annotated directly (1):
- atg-7 (Ubiquitin-like modifier-activating enzyme ATG7): enables, IBA
